solute:sodium symporter activity
Homo sapiens, Harmonizome dataset GO Molecular Function Annotations 2015

Catalysis of the transfer of a solute or solutes from one side of a membrane to the other according to the reaction: solute(out) + Na+(out) = solute(in) + Na+(in). (Gene Ontology, GO_0015370)

Link: http://amigo.geneontology.org/amigo/term/GO:0015370
Set type: molecular function

Genes (48):
- SLC10A1 (solute carrier family 10 member 1)
- SLC10A2 (solute carrier family 10 member 2)
- SLC10A3 (solute carrier family 10 member 3)
- SLC10A4 (solute carrier family 10 member 4)
- SLC10A5 (solute carrier family 10 member 5)
- SLC10A6 (solute carrier family 10 member 6)
- SLC13A2 (solute carrier family 13 member 2)
- SLC13A3 (solute carrier family 13 member 3)
- SLC13A5 (solute carrier family 13 member 5)
- SLC1A1 (solute carrier family 1 member 1)
- SLC1A2 (solute carrier family 1 member 2)
- SLC1A3 (solute carrier family 1 member 3)
- SLC1A4 (solute carrier family 1 member 4)
- SLC1A5 (solute carrier family 1 member 5)
- SLC1A6 (solute carrier family 1 member 6)
- SLC1A7 (solute carrier family 1 member 7)
- SLC20A1 (solute carrier family 20 member 1)
- SLC23A1 (solute carrier family 23 member 1)
- SLC23A2 (solute carrier family 23 member 2)
- SLC28A1 (solute carrier family 28 member 1)
- SLC28A2 (solute carrier family 28 member 2)
- SLC28A3 (solute carrier family 28 member 3)
- SLC32A1 (solute carrier family 32 member 1)
- SLC38A1 (solute carrier family 38 member 1)
- SLC5A1 (solute carrier family 5 member 1)
- SLC5A2 (solute carrier family 5 member 2)
- SLC5A5 (solute carrier family 5 member 5)
- SLC5A6 (solute carrier family 5 member 6)
- SLC5A7 (solute carrier family 5 member 7)
- SLC6A1 (solute carrier family 6 member 1)
- SLC6A11 (solute carrier family 6 member 11)
- SLC6A12 (solute carrier family 6 member 12)
- SLC6A13 (solute carrier family 6 member 13)
- SLC6A14 (solute carrier family 6 member 14)
- SLC6A15 (solute carrier family 6 member 15)
- SLC6A16 (solute carrier family 6 member 16)
- SLC6A17 (solute carrier family 6 member 17)
- SLC6A18 (solute carrier family 6 member 18)
- SLC6A19 (solute carrier family 6 member 19)
- SLC6A2 (solute carrier family 6 member 2)
- SLC6A20 (solute carrier family 6 member 20)
- SLC6A3 (solute carrier family 6 member 3)
- SLC6A4 (solute carrier family 6 member 4)
- SLC6A5 (solute carrier family 6 member 5)
- SLC6A6 (solute carrier family 6 member 6)
- SLC6A7 (solute carrier family 6 member 7)
- SLC6A8 (solute carrier family 6 member 8)
- SLC6A9 (solute carrier family 6 member 9)
